Naja sumatrana: curated Gene Ontology annotations
Source: UniProt-GOA
Evidence codes: EXP inferred from experiment

extracellular region (cellular component, GO:0005576)
- A0A7T7DMY7 (Cytotoxin 1): located in, EXP PMID:33263003
